Organism: Homo sapiens
Source: GTRD 20.06 (part 1 of 2)
Method: at least one ChIP-seq meta-cluster of the factor in the promoter, -1000 to +100 bp from the transcription start site

Bound genes (4290):
KLF4, TAF1D, GNL3, TMX3, SERP1, RESF1, MGST3, CASZ1, TMEM135, KANSL1L, CHERP, C11orf98, COX6C, LINC01465, SRRM5, AL049780.2, ZNF627, HNRNPK, FAM43A, ENSG00000283590, DOCK7, TSHZ1, Z96074.1, RBM24, CAPNS1,
SUCLG2-DT, ENSG00000184012, MIR124-2HG, PERP, KLHL7, SHISA3, RBCK1, SEMA4C, ROR1, LARS1, DAB2IP, LINC-PINT, SLF1, UTY, ZIC1, CCDC88C, ACTR3, IRF2-DT, ZNF425, PDE3A, PPP4R1, SH3D19, DCAF6, ZCCHC8, RNF34,
RNA5SP146, BICD1-AS1, ENSG00000283549, PRKCQ-AS1, ENSG00000282836, ENSG00000242759, RPS2, OSBPL10, THUMPD3, PKN2, TRIM2, DDX6, DLGAP5, ID4, RBM43, ING1, ATOX1, ENSG00000261423, FBXO2, FRMD6-AS1, RPL4, STAG1, TTC23L, AL445685.1, ATP5PF,
CD2AP, TNFAIP8, ZNF721, COL12A1, MAP2K5-DT, HNRNPA1, SLC12A9-AS1, AC079313.2, DNTTIP2, PITPNB, LMNA, CEP192, ARHGEF12, C1QTNF6, GART, ID2-AS1, NUP58, ARRDC1-AS1, MND1, ENSG00000237499, AC005288.1, ITGB8, SAXO1, PCGF2, ZBTB41,
MTA2, ZNF169, ZNF546, ZFP36L1, KATNAL2, AC243571.2, ZBTB26, AC008115.1, ZFP91, SP8, CDC23, TRERF1, CAVIN3, SMARCD2, MRPL16, LBX1-AS1, TCEANC2, AC004825.2, SEPTIN4, BMPR1A, FZD3, SIPA1L3, ENSG00000196295, SNORD38A, PPP1CB,
UBE2M, AL049597.2, HSPA5-DT, DERL2, PLBD1-AS1, RPLP2, GPR107, FADS1, AC007405.2, LINC01391, ACAA2, ATP5MC2, PALD1, SYTL1, ENSG00000267475, ARRDC3, EPHA3, RPS12, BUD31, ICMT-DT, TWNK, KIF1B, BRIP1, SS18, SLC25A40,
CGNL1, HAND2, FHL1P1, ENSG00000225194, ZNF518A, ENSG00000275559, TLE1, ROBO2, FNTA, MSI2, BTG2-DT, ADGRV1, FZD7, SELENOI, ENSG00000273628, NUP88, IPO9-AS1, ACOT13, ENSG00000273004, RSBN1L, THNSL2, DHX36, ENSG00000231304, AK5, NAT10,
TFB2M, PTMA, H2AZ1, FARP1, PCF11, PPA2, MIR6089, ENSG00000277583, TAF3, DNAI7, GALNT18, DBF4B, CLASP1, DERL3, PSRC1, TP53I11, GABPB2, SEMA4D, RNPC3-DT, ATP6V1F, TOR1AIP1, CYP2S1, AC005899.3, MMADHC, FEN1,
LINC01410, SHISA2, CCDC102A, RUNX3, DMRTA1, TRAK2, MIR5689HG, MAPK7, LRSAM1, CASP8AP2, TMEM126B, LINC01833, CDC42SE1, NECAB1, ALDOA, SACK1B, ARFGEF1-DT, CAMKK2, INTS13, MCM8, FAM131B, YPEL4, MASTL, PAIP1, SYK,
PPM1B, ZFP36, ZBED11, NOP2, VSIG2, TRPM3, COMMD1, AC009831.1, ZRANB2, EFNA1, EIF4E1B, SERF2, SNORD50B, CFAP298, ENSG00000264860, SLC35A5, ELMOD1, WDR74, PRICKLE1, AC097639.1, UPK2, DDX56, SFR1, RPL23AP5, H2AC17,
AP000781.1, SLC38A2-AS1, RHNO1, CHORDC1, ZNF649-AS1, PAFAH1B2, RELL2, CCND3, FAM120AOS, ENSG00000257935, PBLD, ENSG00000271192, UBAP2L, TSKU, CPNE7, ST3GAL4, CDC6, BCAT1, RTN4IP1, NQO2, AL359232.1, ENSG00000250309, ENSG00000260657, ARHGEF1, RNF32-DT,
NDUFAF7, AL033528.2, PDP1, ZMPSTE24, RNU6-1, C14orf39, SWT1, CEP83, LOC107986768, PRKD2, KCMF1, ENSG00000264538, EIF5, MARK3, TGS1, PPP1R14B, ATG12, ADAMTS3, COL4A1, TYW3, LRRN1, TALDO1, CHCHD5, CEBPZ, CACNB2,
AKT3, MIR3912, HSPA8, PA2G4, PHF23, ENSG00000282527, PSMB3, ABHD16A, DPY19L2P4, ENSG00000249421, ARL6IP5, C4orf46, AC026191.1, AC114488.3, KNL1, POLR2H, BTNL12P, VCL, TMED2, AL023806.1, SNORD38B, SMIM20, UBIAD1, ENSG00000257545, AC079336.4,
SALL4, ZNF609, WDHD1, TXLNGY, LMX1A, DDX21, ENSG00000251450, ZNF592, DDX5, AC009570.1, NDUFAF4, VEZT, VWDE, SCLT1, TMPO-AS1, XRCC4, CXXC5, UBTF, HS3ST3A1, MALAT1, PNRC1-DT, LOC124903670, GRM3, FOXO1, ENSG00000267598,
TMCC1, OGG1, ORC6, PNPLA6, DIS3L-AS1, RCC2, TMEM178A, ARHGAP27, IST1, TM7SF3, G6PC3, PTGES3L-AARSD1, AKIP1, BRD9, NFKB2, MAML3, POLR3G, LOC100506235, ENSG00000278050, ENSG00000275646, RAN, SRGAP1, SELENOOLP, TSR1, SIX3-AS1,
DVL2, MOXD1, BDNF, KIAA1614, POLR1A, RPS3, ANKRD39, H3C8, LINC02983, ESRP1, TXNDC15, TSPAN18, TTC28-AS1, LINC02142, MIDEAS-AS1, ECI2-DT, SPRING1, MAP3K1, MIR3665, CNOT4, MPZ, AL592166.1, BECN1, DNAJA1, SNORD58A,
GNB4, RPS8, ANXA4, OSER1, ENSG00000249540, PITX2, PARP6, SLC3A2, DPY19L4, ZNF561, ODR4, ERFE, TRABD-AS1, SLC1A1, LRRC4C, RPUSD4, DOK4, PLXND1, VAV3, ABHD5, ORC2, PMEPA1, NMD3, SLC39A1, GPR161,
OGFOD1, ENSG00000283143, ENSG00000281311, AL357140.2, ENSG00000233639, AF131216.4, LINC00886, HTR7P1, SNTG1, RNPS1, PPAT, MIR616, CD99P1, ENSG00000232912, ATP13A4, SLC26A6, SNORD45C, AC009961.1, BUB3, AL133346.1, ENSG00000277986, USP1, TMX2, SENP6, ABCG5,
AC068205.2, PBRM1, ENSG00000230658, ENSG00000279069, ZNF227, VDAC2, GALNT7-DT, AKAP1-DT, B3GALT5-AS1, NRXN3, ENSG00000272853, ENSG00000204352, LAMB1, H2BC26, CDC14A, BCDIN3D-AS1, CEP63, FBXW7, ENSG00000272086, PMPCA, LINC01336, PHLDA3, MIR6068, ZNF106, ZNF66,
MKI67, P3H3, METTL18, KARS1, S1PR1, CLDN7, HEATR5A-DT, TUT1, GPAT4, KMT2A, MSH2, RPL15, STARD4-AS1, SERPINH1, TRMT11, AC012150.1, DTWD1, CNN3, ENSG00000283580, AC002310.2, TWIST1, PARD3, ENSG00000255432, MOCOS, BEGAIN,
BNC1, PIM1, ANKIB1, CFAP418, NAA15, TENT2, ENSG00000271474, ZNF644, LIFR, ENSG00000276089, PEF1, IMPA2, RAB1B, KAZALD1, RBM27-POU4F3, COMMD3, ENSG00000264545, TOB1-AS1, SHOX2, ENSG00000266989, STAR, ZFHX3-AS1, EMSY-DT, LINC01359, EMC1-AS1,
TUFT1, SZRD1, VGLL4, SNRPF, PDZD2, NLN, CCNB1, SEMA6A-AS2, FMO5, AC025442.1, ZNF827, LMNB1-DT, SNORD28, ENSG00000230185, FIS1, ACVR2B-AS1, AFF4-DT, DPYSL2, PAK1, ENSG00000263146, TROAP, ZNF613, VCPIP1, SLC38A6, RAD1,
BRD2, DEPDC5, AKR1A1, ZNFX1, NDNF, USP47, ZNF433-AS1, E2F7, ENSG00000115239, AC008808.1, SUSD1, LINC01950, SLC38A4-AS1, TASOR2, TRIM6-TRIM34, BBC3, UNC5C, HNRNPD, ELOVL7, EMG1, CADPS2, RGS7, ENSG00000259788, KIF15, STYX,
RBM14, TRIM71, DDX19B, ENSG00000258777, RTF1, KBTBD2, FEV, MRPL1, MIR193BHG, ASF1A, MAPK14, RBM26, IFT74, CAGE1, TMEM38A, HSP90AB1, PLBD1, AL354892.1, RPSA, PRMT7, ENSG00000259347, GOLGA8B, PFN2, FHIP1A, AKAP1,
CXCL12, EXOC8, ITSN1, NLK, CCNI, B3GALT5, RASGEF1B, TRBJ2-2P, ENSG00000159712, SUPT5H, HSD17B11, BZW1-AS1, PKM, MAGOHB, RBBP8, PTCD1, C13orf42, LINC02288, HLCS, MSC-AS1, ASPSCR1, ZFP30, BIRC2, SLX4, TBX15,
CDV3, EXOC5, STX16, NIFK-AS1, DDX31, SPRTN, GTF3C2, UTP6, CREB3L2, DRC8, KLHL42, CD24, SPATA41, PCDH10, NIPAL1, DDX59, PCDHGC4, PIK3CB, H2AC13, NDUFS1, FAM204A, CCT8, PLPPR1, TUBB, PHF6,
MYL12B, ENSG00000224448, WDR43, PTPRG, MTMR9LP, EYA4, UPP1, TTF2, DCLRE1A, AC087276.2, RPP38-DT, OGT, NUCB2, EGR3, VKORC1, SNHG16, NGLY1, PREX2, ANKRD10, SEMA6D, ENSG00000234509, ELOA, TRBJ2-7, AC015871.4, PARGP1,
SELENOF, UBE2W, ZC3H7A, MTF2, B3GNT9, AC093627.3, RNF144B, AC016738.1, ENSG00000250103, SNHG5, BCL2L12, SEPTIN10, DROSHA, HHEX, KDM2A, TEAD1, DPF1, CCNT2, AC005614.1, MIR3143, ENSG00000263809, CXXC4, NTRK2, ENSG00000224418, TPR,
AL450992.1, NPR1, TMSB4X, TOX, YBX1, AC096536.2, ENSG00000277524, ENSG00000226200, CNPY4, NFIB, IDH1, DUX4L18, TMEM14B-DT, SNAP23, FAM81A, SYNJ2BP-COX16, WDR27, FNDC3A, FCHO2, MMS19, TMEM123, KBTBD6-DT, MAP3K9, FOXD3-AS1, AEBP2,
TRBJ2-6, KIAA0825, DANT2, AKIRIN2, SEPTIN2, RAB6A, ENSG00000245112, MED13L, TSPAN5, DSEL-AS1, ENSG00000276859, NMT1, ENSG00000225806, ENSG00000240063, USP9X, PRKACB, OLMALINC, LOC107984643, ENSG00000272619, PEG10, MAK16, THAP12, NCBP2, MEF2C, ENSG00000229931,
PTCD2, SRP19, JUN, ENSG00000274760, AL109614.1, WWTR1-AS1, ERBIN, HES7, GGPS1, FBXL18, GABARAP, MARCHF6, CASC9, TTC41P, GPR63, HLX, ZNF320, ENSG00000204121, ENSG00000240050, HSPA4, TGFA, HOOK3, PPP1R10, RBM26-AS1, HMGCS1,
EHMT1, AFF1, UBE2L6, NUP214, LYPLA1, ZNF295-AS1, AC099343.2, FANCM, ZBTB44-DT, SNX13, RBM47, HSD11B1-AS1, ABCE1, MRPS18B, TOP2B, MIR4281, HNRNPAB, ENSG00000274310, PARD3B, IPO5, TMEM214, CCND1, PPIH, EIF2AK3-DT, CLIP1,
TENT4A, COX5B, CNOT9, TMEM138, ENSG00000272146, WASF1, CLCN6, KIF13A, CDK12, RBPMS-AS1, CFL2, GFI1, PKIB, AL645941.3, POU2F2, STRN, RNF217-AS1, ENSG00000236200, ARGLU1, EFNA5, LRRC3B, EXOSC8, ATMIN, RIDA, AP000769.2,
RNF220, ERAP1, VASH1, ENSG00000279609, MIR3661, PNPLA8, ENSG00000238123, JADE2, STIM2, BICD1, ENSG00000246323, TADA2A, PPIA, ZC2HC1C, H2AC8, TRPC3, SNHG10, SUGT1P4-STRA6LP-CCDC180, AL357314.1, GPN2, PSMD14, AL137856.1, NDUFAF8, NGDN, KIT,
PRDM6, NCOA2, AC005586.2, H2AJ, GTPBP4, ENSG00000261487, RGL1, BFAR, ATRX, MB21D2, GTF2H5, P3H4, RFC4, NDUFC2-KCTD14, ENSG00000223791, CTNNA1, OPCML, CDC25A, ENSG00000245694, RWDD1, APIP, CRIPTO, PSMG4, HOMER1, RPS3A,
SRSF7, YTHDF3, MRPL50, PDPN, RBMS3, RPL5, CNDP2, MYCBP, ENSG00000273784, MTIF2, MGAT2, MIR302D, ZFAND6, ATG2B, CDC26, BTBD7, C9orf78, ENSG00000273015, NABP1, ATG4C, TJP2, MATR3, DENND2B, LHX9, SLC35E1,
GABBR1, ZMYM3, CRYZL1, RNMT, ENSG00000198948, CGGBP1, RAD21, CCDC102B, SLC7A6OS, SRP14, ENSG00000223725, ORAI3, ENSG00000260806, RAB33B, LOC105370103, ENSG00000278144, MIDN, RPL12, PPFIBP1, AL122023.1, ZC3H10, ZNF367, MBNL1, RAB33B-AS1, MPC2,
CXXC5-AS1, BICRAL, MMP16, KANK1, F3, C18orf54, LIME1, TMCC1-DT, DYRK2, AP002770.1, AC107373.2, PRR15, PSMC5, PRKAA1, RNU4-2, SNORD59A, AC104985.1, PSMC2, DCAF8, TUBGCP3, AGBL2, SIX5, SNCB, TMEM147-AS1, EMX2,
ZNF814, SLC35D4, MPDU1-AS1, YTHDC1, SFSWAP, NPNT, ALX1, SIX4, LOC100652758, AL355001.2, TTC14, HNRNPM, ENSG00000255073, AC099811.5, SETD4, KBTBD3, ENSG00000235790, TTC7A, CSNK1A1, LEMD3, CAP1, ENSG00000272081, FLI1, N4BP2L2, CDK13,
PIGN, ZFHX4, ENSG00000275069, AUTS2, TAF13, RRM2B, NDUFB5, DNAJB6, FOXB2, LEMD1, SOX9, ESAM-AS1, USP20, CSNK1G2, OCIAD1, AL596087.3, KDM7A, PI4KB, EPC1-AS1, DUSP10, ARHGAP44, MORC2, MTNAP1, ARHGAP31-AS1, DDX24,
ATP5MF-PTCD1, ARFGEF1, HSF1, SAP30L, IGSF3, KLRG1, MEGF10, ABL1, SYT6, PLEKHA8P1, ENSG00000214189, DUSP16, CFLAR, TMEM68, ABRACL, EBF2, SUGCT, PARK7, RHOBTB3, GCAT, ENSG00000230124, APBB2, SPRED1, RXFP3, LRATD1,
CDC27, RANGAP1, SRP9, CEP290, MIA2-AS1, ENSG00000255326, SPINT2, SMTN, GPR176, NOCT, TMCO1, TBL1XR1, LINC01572, RPL19, KIF2C, MAT2A, ETFRF1, RECQL, ZYX, AIMP1, DYNC1I2, ZNF670, STYXL1, AKAP8L, ANKRD52,
PRAG1, CABLES1, STX18, COX16, TOMM7, ACCS, C19orf53, MIA2, USP3-AS1, ENSG00000270761, CATSPERD, ODAD3, PTGER4, HSBP1, VPS52, ZNF688, DHFR, ZBED6, ZCCHC4, SSBP3, FST, PTPN13, YWHAH-AS1, PRANCR, JMY,
LRATD2, TOMM70, MAP2K5, ERCC6L2, NUTM1, LOC100507053, ASAH1, PUM2, RBP1, ENSG00000245768, REEP3, STT3A, MIB2, NCAM1, ENSG00000233547, LIN54, DNMT3B, TCHP, ZNF821, PELI2, PPP2CA, SLC44A3-AS1, HMGA2, SLC25A12, ZSCAN10,
H2AC12, CADM1, FAM13B, PLPPR5-AS1, DIPK2A, AC064802.1, UVSSA, BCAR1, TSLIG1, GASK1A, ARHGEF7-AS2, RRP8, TCF7L2, PDCD11, USP34, ST7-AS1, MPLKIP, PPP4R3B-DT, CDKN2C, NUDT5, NADK2, PHPT1, MED7, SOCS2-AS1, THAP2,
CLVS2, AC024267.6, ILRUN, HK2-DT, SASH1, MIR4434, CTBP2, HIPK1-AS1, CROCC, INO80D, CANX, BDNF-AS, IL6ST-DT, PIGV, IMMP1L, SLC11A2, TBKBP1, EEF1A1P23, PIWIL4, COPB2, SNHG33, SRSF3, GRM7, SKOR1, TLE1-DT,
OXSM, LINC01210, ENSG00000228393, DYNLT2B, BLTP3A, ENSG00000248127, PFDN6, PDZD8, ENSG00000224825, CEP44, RAD21-AS1, TMEM33, SHISA9, NPL, SYT9-AS1, ZNF614, ENSG00000272269, MAZ, SEC63, CCT5, QTMAN, TPT1, AXIN2, SYNDIG1, EYA1,
U47924.1, GAD2, BKGD, CFAP57, AVPR1A, TOB1, MCAM, CNBD2, ENSG00000257355, ENSA, PPP1R14B-AS1, NDUFAF3, ATP5PB, GLRX5, KIF22, PCSK7, UBE2H, RBPMS2, AL645941.1, FEZF1, PDHX, GALNS, RAPGEF6, TMEM248, WNT11,
TMEM97, EPS8, ENSG00000171714, RCOR3, INPPL1, TARID, MIR6892, CCDC47, JMJD1C, COMMD6, SMIM2-AS1, FRG1HP, AP003306.2, CENPC, PBX1, SLC12A8, MTMR9, RPS27L, ENSG00000277809, BUD23, CHFR, ENSG00000272663, ZNF398, CSTF1, KIN,
SAFB, TOX-DT, BCL2, NUDT2, CBR4, CROCCP3, DDX42, IFRD1, ADCYAP1, SERBP1, Z94721.1, GRHL2, AC009403.2, RBMX, OXLD1, DAPK3, ECI2, PRKCE, TANK, RIF1, GID8, AC005779.2, NKAPD1, ZFYVE16, AC012574.1,
UCHL1, HINT1, TMEM123-DT, KAT14, DLC1, SSTR2, ARHGAP20, ENSG00000272888, ENSG00000276784, PPME1, ITPR1, ENSG00000255864, ITGB1-DT, LOC105374971, NRK, LMO4, LOC124900306, ELAVL2, ATP5F1B, FKBP15, LOC105371062, CEP170, USP24, NIN, NFE2,
AC078929.1, SERPINF1, ENSG00000270024, CLPX, SUSD4, DNAJC27-AS1, PDLIM2, RC3H1-DT, TRUB2, AC005537.1, TENM3, EPS15-AS1, GDI2, MRPL47, FAM174B, SESN3, ARFIP2, WBP1, PDCD10, HLTF-AS1, KAZALD1-DT, GJC1, TIAM1-AS1, SACK1E, DSE,
PTPRG-AS1, ENTPD3-AS1, TRBJ2-2, KLHDC10, ACVR2A, RHEB, ENSG00000240790, TPP2, LARGE1-AS1, KIAA1328, PHF13, UCHL5, ZZZ3, TMED10, B2M, STK24, LZIC, CH25H, POPDC1, STAM-DT, HAX1, LRP1B, HS2ST1, MARCHF6-DT, SCAMP3,
ENSG00000170919, PRDM2, ENSG00000278969, TMOD1, FABP3, AL139099.4, LRBA, PTPN14, PAICS, RPS16, UMAD1, ENSG00000266969, RALB, PUS10, GUCD1, EIF3A, PANK1, APELA, HMCN1, SF3A2, PTP4A1, CDR2-DT, AC018730.1, SUPT4H1, DOCK7-DT,
TRIM25, ARHGAP5, TRMT1L, NIPSNAP3B, SCARNA13, EMX2OS, EIF4G2, ATXN7, SYT1, ZNF621, SMIM13, SNRPD3, XNDC1N, MIR6090, WAS, NOL4, TMEM116, OSTC, UPF2, CTDSP2, IGF1R, NME7, SLC9B2, MED12L, FTL,
KCTD1, FERMT1, ENO1, ALG2, RAD17, LMNB1, RPS15A, U2SURP-AS1, CCDC18, WDPCP, RBBP7, SNORD1C, ZNF236, SLMAP, MGST1, SFRP1, MRPS30-DT, CTNNA1-AS1, PPFIBP2, POFUT1, AC073842.2, CIART, SOX13, GVQW3, NUBP2,
ST3GAL3, SLC2A4, MFF-DT, PIH1D2, GMFB, SLC6A15, BCAM, AQP4-AS1, ENSG00000176124, DPH2, AL158151.3, NETO1, TNFRSF1A, NFE2L1, MSL2, CAND1, RNF217, ENSG00000280607, SUGT1-DT, AP000697.1, SPATS2L, AC008608.2, RIMS2, DCHS2, RPL27,
AC073508.3, ENSG00000275294, DTL, KLLN, ZNF732, TLK1, ENSG00000265888, UGT8, PLCL2, POFUT3, ZNF566-AS1, IDI1, PABPC1, RSL24D1, OSGEP, H2BC15, TENT5A, CLN8-AS1, ENSG00000251131, RAB23, ZNF852, ZNF697, NDOR1, CGRRF1, ANAPC13,
TKT, SHH, UCHL1-DT, SIX2, AC109462.2, GNAL, SMARCC1, GABRA2, ARPC5, ADH5, NDUFC1, TMC4, SQLE-DT, AC098934.4, ENSG00000248121, ENSG00000226419, DHRS4-AS1, MRPL14, RNF139, CDC50A, BRINP3-DT, VDAC1, MIR618, NAMPT, PPP1CC,
RPL17-C18orf32, AC007250.1, SNORA81, PMM1, WNK1, TRIM59, BLMH, PHOX2B, YY1AP1, HSPA5, SGSM2, NKAIN1, CAPZB, GOLM1, C6orf120, ABI2, PPP2R5A, NEFM, JOSD1, CAPN1, SFI1, AC020659.2, NONO, AL137798.1, PGAP6,
SOX9-AS1, CPEB2, CREB1, ZNF655, LOC124900339, SMNDC1, STAG3, PHF12, ZNF566, ATP5PD, ZNF410, DBI, BABAM1, ENSG00000231441, SNORA71D, DNAJB9, HEBP2, ENSG00000144455, RTTN, DOK6, ZFP64, AP2B1, RIPK2, RPRD2, EEF1B2,
SLC35F2, KDM2B, H2BC10, GDAP2, DST, TMPOP2, NHLRC3, LSR, TRIM7, FLNC-AS1, EXOSC9, CASC2, LOC105378482, ACP1, PHF19, ILRUN-AS1, PITX1-AS1, CSNK1G3, FAM120A, SPOCK2, ENSG00000255663, GFRA2, SAP30-DT, TSTD2, ENSG00000158747,
NUCLEOLIN, SLTM, CENPBD1P, DNAJC3-DT, UBL7, SETD3, TEAD4, MICB, KLF7, MANF, HLA-DMA, TAL1, PLK1, HSPA9, EMX1, KCNMA1, DBT, DAP, ZNF107, AC114956.1, CCNC, TDP1, ENSG00000258957, ZNF341-AS1, ENSG00000258457,
AC007686.3, LRIG3-DT, LMO3, SLC25A32, FOXP4-AS1, RCC1, AL512604.3, NEXN, SFTA3, RPS24, MYCNOS, CRIM1, SLC25A44, SOWAHC, TSC22D1-AS1, SDF2, GLCCI1, BRD8, VSTM2A, STK38L, ENSG00000272195, ENSG00000277764, C6orf62, SNORD110, PAX9,
H4C16, MOV10, SCRIB, FADS2, DENND5B-AS1, AL050403.2, SNORD42B, ENSG00000241859, SLC4A11, ASNS, CCDC112, HPS5, BOP1, LOC122526780, PDSS1, ENSG00000249572, OXNAD1, CACNB3, IL1RAP, MRPS27, SCARNA2, SLFN12, SUCO, LSAMP, DMKN,
SNHG3, SP3, FOXL1, RRP12, PPIP5K2, CDC37L1-DT, UBAP2, EEF2, LOC403312, ZKSCAN2, FKBP3, STK4-DT, AC091271.1, ZNF677, AC096649.1, TXLNG, ADRM1, CCNL2, SEC23B, MAPRE2, GLMN, PSPH, HAPLN3, DZIP3, CDC45,
SORL1, RARG, ABCA5, PGAM1, ENSG00000263958, NME1, ERICH6, MBD5, CDK6, DPH3, EIF2B4, ERMARD, HELT, RBM20, ENSG00000236643, RBMS1, NAA50, SMG7, CCDC186, CYB561A3, LBR, ADHFE1, SARNP, THBS4, ENSG00000182057,
RANBP17, ENSG00000260778, TOB2, ARID4B, ENSG00000276664, ARID5A, ENSG00000253553, RBM7, ZNF391, INPP5F, PHOSPHO1, ENSG00000280406, CHMP5, GRAMD4, MIRLET7IHG, ENSG00000261437, ENSG00000256248, PCNA, ZWILCH, FN1, AC020934.2, AL162311.3, BARX1, ZCCHC17, PDK2,
SMAD6, HEATR5A, ARHGAP11B-DT, AC034102.6, PRUNE2, RPL36AL, OXA1L-DT, EEIG1, ENSG00000233203, SNORA64, ITPKB, DEPDC4, TREX1, RNA5SP207, TMEM233, MIR3651, ENSG00000119812, ENSG00000260944, PGRMC2, KCTD16, IRGQ, SFXN2, GULP1, RRM1, EPN3,
HHIPL1, RNF115, GOLT1B, ENSG00000277460, FDFT1, MSANTD2-AS1, TRIO, RAX, ENSG00000245904, HERC4, Z93930.2, ARHGEF5, NNAT, MAGT1, ENSG00000228791, SF3B1, RSPO2, IGF2BP3, AMOTL2, MIR3199-2, VPS35, STXBP6, EGLN3, COBLL1, ARHGEF26-AS1,
RPL7A, MYO10, CDKN2AIP, ENSG00000258101, TTK, SKP1, OBI1-AS1, SOX21-AS1, ENSG00000265028, ZNF850-DT, TMEM18, SBNO2, ZNF860, CNST, SLC38A1, IFT122, BORA, PPP2R1B, EPHA7, ENSG00000249330, TPMT, LARP7, AGAP3, PARP12, ENSG00000225938,
NAPEPLD, ENSG00000248511, FBXO45, ARL3, TBX5, SAMD4A, MIR4740, LHX5, EDIL3-DT, AL392023.1, MPP2, HNRNPL, TSHZ2, MYO1B-AS1, SEMA3F-AS1, SNORD101, ENSG00000280229, ABHD3, EPHB4, NARS1, AGAP1, DMRT3, ZXDC, NEK9, FTH1,
MLF2, LOC101926907, MED13, ENSG00000228624, SEPTIN9-DT, GNA13, LIAS, MAT2B, CBLL1-AS1, KDM5B, HNRNPUL1, C6orf52, MAGI1, ZMIZ1, BCL2L1, AZIN1, PDE4A, SLC19A2, OXTR, VAMP2, TPGS2, PRKAR1A, GNAI3, ENSG00000180385, SDC1,
SFMBT2, ENSG00000253477, ZDHHC3, ZNF780A, KTN1-AS1, LIPG, SRSF5, ETV5, AC008686.1, NDUFC2, PHC1, MSL1, PAQR9, TRIM69, PCNP, SRP54, CYP26C1, KIF26B, MDFIC, TCF7L1, AC087164.1, CORO1C, SBNO1-AS1, AL590666.3, LOC101927687,
TRMT13, AKR1D1, CCNG2, MGC12916, ATP8B1, JADE1, APTR, FRAS1, RPL27A, ELK3, RPS19, AC008897.2, ADCY2, TDRD3, ENSG00000252139, ENSG00000272869, ADGRF3, IFITM1, HSDL1, ENSG00000240524, QKI, ZNF580, DAAM2, TTF1, IRF2,
SH3YL1, ARRDC3-AS1, MAPKAPK5-AS1, BTF3, NME3, DUSP2, MTCP1, ENSG00000223813, SPRY1, BX323046.1, FBN2, CSPP1, HSPD1, MKLN1-AS, USP32, CDK6-AS1, ENSG00000262099, ING4, UNC5B-AS1, TRBJ2-5, ITPRIP, RAPGEF5, LOX, ELF2, XXYLT1,
KCNIP2-AS1, ZNF34, ARHGDIA, ZIC5, AL590705.1, RCL1, FNBP4, UBB, CDK4, CDKN1B, PSMA5, DUSP11, PPT2-EGFL8, TCF4, ILF3, ERCC6L2-AS1, TFAP2A, TARS1, ENSG00000248587, ECEL1P2, USP33, LOC105369728, HDAC7, HELQ, PLIN2,
MPHOSPH10, UBE2E1, PPP1R13B, PRDX5, PRIM2, ENSG00000245526, ENSG00000259603, CD9, RSRP1, LINC01635, CDK1, RTN2, ELFN2, SGK1, SREBF2, ACAD10, TZMP1, MDH1, COX11, ZNF878, HSF2BP, FANCI, ENSG00000272772, BAZ1A-AS1, MAGI2,
SALL1, ENSG00000224467, MAU2, ENSG00000259863, ENSG00000279753, MGST2, ENSG00000279437, NUP43, MACROH2A2, LOC105370802, LIMA1, CEMIP2, NEUROG2-AS1, AP3D1, ENC1, DIS3L, ST7L, TSACC, H2BC17, AL353771.1, MED28-DT, ENSG00000269961, GTF2H4, FKBP10, HIKESHI,
PLK4, ARHGEF11, AL356488.2, WNT5B, INTS2, SIGMAR1, SMARCAL1, CRIM1-DT, RBM14-RBM4, B4GALT6, HAPSTR1, ENSG00000253720, ZSWIM3, AC025766.1, SAMD12, DPPA4, ENSG00000227946, CREBZF, MYO5A, ARHGAP42-AS1, PPP3R1, SEPHS1, DNAJB4, ZNF544, VASH2,
RNF7, TNKS2-DT, LRRC8C-DT, SOX2, ENSG00000244513, VIRMA, DLG2, PCM1, RPS13, ZNF317, DLX1, RCAN3, C6orf141, VPS13A-AS1, PNISR, AC064836.3, MDH2, CRNKL1, NCAM1-AS2, GALNT4, RSL1D1, CKS2, TSC22D2, LARP1, ARPC5L,
ADORA1, ENSG00000250299, SEPTIN9, PHF21A, COMMD10, AC004854.2, FOXP2, THOC1, ATAD5, SRP14-DT, AL157888.1, HDGF, ZEB2, AC108025.1, MDFI, FOXP4, ENSG00000259498, DCPH1, EDNRB, EHBP1, SLC38A2, CBX3, ZNF587B, CHN1, GGA3,
NKX2-6, FZD8, SHANK2, ENSG00000226864, TBXAS1, RNPEP, ENSG00000273596, TFIP11-DT, AC067750.1, PHOX2B-AS1, RNF121, C8orf44, DCTD, HK1, ACSL3, ENSG00000254483, UBN1, COSMOC, ABHD13, TUBB2B, FLOT1, TK2, TSPAN3, MIR6737, PIPOX,
NARS2, LHX1, TTC28, GTF2A2, ENSG00000270177, SMIM7, PRDM12, TIA1, ENSG00000273106, PTGES2, DTX4, H2BC11, RPS23, ZNF669, MTCL1, CALN1, CNOT6L, ZFAS1, AP001412.1, ENSG00000238045, KIF20A, METTL21A, TAF5L, AADAT, BMP2K-DT,
PTGES3, TMA16, UBR4, AC015802.4, hsa-mir-423, AC104187.1, SNORA51, RPS4X, ENSG00000184414, BRAP, MIRLET7I, SLC6A9, PITHD1, ENSG00000276670, TTC9, ENSG00000267858, MIR124-2, IGFBP2, RGS2, AP004609.3, MTPAP, ENSG00000254286, AC007342.1, PTGFRN, AP4S1,
TRHDE, AASS, ENSG00000260735, DHCR7, CDK17, AL512506.1, GDF7, PIWIL4-AS1, ZFPL1, SLITRK3, SETD1B, SNORD2, FOXO3, AC023790.2, SCDAL, LNCPRESS1, TSKU-AS1, AC090912.1, RNFT2, TMEM30A-DT, SPINDOC, FIGN, CCT6P1, TM2D3, TNKS2

Factor: BRD1 (bromodomain containing 1)
